Organism: Homo sapiens
Source: DGIdb

Targets (4):
- KIT (KIT proto-oncogene, receptor tyrosine kinase): TTD
- RET (ret proto-oncogene): TTD
- CSF1R (colony stimulating factor 1 receptor): TTD
- PDGFRA (platelet derived growth factor receptor alpha): TTD

Compound: Pyridine derivative 20
